Organism: Homo sapiens
Source: GTRD 20.06 (part 6 of 6)
Method: at least one ChIP-seq meta-cluster of the factor in the promoter, -1000 to +100 bp from the transcription start site

Bound genes, continued:
MICOS13, ENSG00000260657, FGF14, RNPS1, ENSG00000215158, KNTC1, PCM1, SAXO6, MERTK, LOC100132977, ENSG00000253320, TRPM2, FAM135A, MORN4, N4BP3, ENSG00000227486, ENSG00000275406, STAM, TPI1, NDUFAF7, ENSG00000272104, CCZ1, AC008897.3, UST, KCTD16,
IFT70B, HDAC7, TMEM267, HLCS, ENSG00000174840, SLC25A51, TAGLN, LPL, PRPSAP1, RNA5SP44, GRAMD1B, ENSG00000197099, MBNL1, ENSG00000249209, EEF1A1, SSR2, GASK1B-AS1, LINC00229, AC008676.1, PLA2G4B, OR9Q1, ZNF783, AGBL1-AS1, ZNF580, CD59,
UBE2T, GPAA1, SCAMP2, TM9SF3, ATAD5, ENSG00000248916, AL391988.1, LYPLAL1, ARNT2, MIR5188, TM9SF1, ENSG00000282968, OAT, HS6ST1, LLGL2, MKRN1, THYN1, IGF2BP1, KAT5, CLDN12, FBN1-DT, RAB42, SLC25A1, SSU72-AS1, TMEM266,
ARL14EP, LMO1, RPRD1A, LRP12, ENSG00000237945, CAND1, MIR574, PVR, CDIN1, LONP2, NUDCD1, MIR6752, IDH3G, LACTB2, DRG2, FOXO1B, H3-3B, USP21, ENSG00000228283, PDPR2P, ENSG00000230834, FAHD1, COQ8B, SCN4B, MDH1,
MIR4679-1, PCDHGB2, BAD, LANCL2, VCAM1, ARHGAP1, SLC24A4, NR4A3, YARS2, RBP1, ENSG00000282206, TMEM138, TFG, GOLGB1, VPS37A, AC103993.1, ENSG00000228522, TMEM258, MIR205HG, F13A1, TJAP1, TUBB2B, KLF6, MRPS22, FRS2,
TEPSIN, AC106028.5, LINC01445, CYB5D1, ZMYM2, GALE, RPS20P29, LINC01140, PNRC1, CARMIL2, DLG1-AS1, FER, MIR300, LOC105373346, RPRM, ENSG00000259363, HSPB6, ANLN, MTND2P30, SPATA20, CRABP2, SREK1, KLHL12, TSTD2, ENKD1,
HDAC10, ENSG00000280046, MIR5091, LOC105374524, PCID2, AP004609.3, CLCN2, ENSG00000203321, STX18-IT1, SUMO3, ARHGAP21, HSF2, INO80B, AC006026.3, ENSG00000231313, CDK16, CTSC, CCNYL1, CDKN2AIP, FITM2, AL391834.1, ARMC5, ZFHX3, RPL10P12, ENSG00000213783,
FAM111B, LRCH4, RBM42, MYCL-AS1, NAMPT-AS1, GAK, SNHG32, TMEM123, ARHGEF25, METTL13, PEX26, CLVS1, ENSG00000256566, SLC18B1, AC092811.1, PSMD8, ANKS1B, EDIL3-DT, RNU6-503P, MAGT1, ARC, CROT, MATN2, FASTKD1, PET117,
ZSCAN5A, EIPR1, RPS2, POU4F1, LENG8-AS1, RN7SL200P, ENSG00000186369, NAV1, CLEC16A, HSD17B1, STIM1, RBFA, RSPH3, SH3BP2, FAM241A, LOC124901604, CIB1, KIAA0319L, ATP6AP2, MAN2A1, IGHVII-30-1, EFCAB14, CPNE8, CCT3, AC026355.3,
NHSL1, SLC6A9, AC126175.2, PARP12, H2AC21, LIN28B, ADAM17, LOC124902727, GUSBP2, EGR1, CHMP6, SNHG11, ERF, STK38L, CEP41, ZSCAN32, PCYT1A, DNA2, MED26, GJC1, LOC124903031, BRINP3, ENSG00000240063, AC008738.1, ENSG00000266929,
CLDN16, SLC16A12, ENSG00000225387, PKD1L2, ENSG00000227203, POLA1, MCM4, PLK3, TMEM117, PRR5L, POLR2K, TMEM26, ETV1, LYPLAL1-DT, ENSG00000248275, BRD2, AC020913.1, SPACA7BP, FNDC10, AL391069.3, POU2AF3, RAB33A, SHC1, SMIM29, APP-DT,
C14orf93, DDX11L10, P3H1, TFAP2E-AS1, USP48, VAPA, HNRNPA1P27, SNORA80B, SOX21-AS1, LETM1, AC016737.2, SAP18, DEFB125, AC026191.1, RHOG, SHB, ASPG, PRPF40A, ENSG00000279609, SAC3D1, STARD3NL, SLC33A1, AC048341.2, IFI16, NPHP3,
LOC105370532, WDR53, AC103591.3, DDN, LOC124901509, HMGCS1, ENSG00000227438, NDUFA2, RWDD4, OVOS2P, ADAP1, ERGIC2, SNRNP25, RPS6KB2, NORAD, ZNF583, ENSG00000228393, RPL13P7, THADA, MRPS5, ENSG00000271855, DAAM2, RRN3, TGFB1I1, USP36,
LOC100128833, AC104564.2, C1orf21, AC073314.1, ADAMTS6, TRAFD1, SPATA33, HSBP1, SH2D6, NPL, AC010634.1, H3P11, MGAT5B, AC096920.1, HSD17B11, CD38, CD276, SLC2A8, ZNF488, RND3, LINC02684, RANBP9, FDX2, ARHGAP19-SLIT1, ENSG00000270719,
ZNF672, NR4A1, CISD3, DUTP3, BLNK, NUCB1, FAM199X, SLC33A2, DCTN1, PCOLCE2, AC004875.1, SMURF2, ENSG00000283208, PLCB1-IT1, TMEM74B, MLC1, TMEM218, CAPZA1, MT-ND4, TBC1D24, ENSG00000251635, GTF2F1, MIR7845, LRRC8C, ZNRF1,
EXO1, MAP2K1, RNU6-573P, NSMCE4A, FUBP1, BORCS7, AL049536.1, ZNFX1, RALYL, ENSG00000198211, DIRC3, LOC105370047, SCN3A, LOC101927344, ENSG00000273062, LMAN2L, WDR48, ENSG00000283563, BASP1-AS1, AMIGO1, CCNO-DT, FOXRED1, RNF103, TGFB1, PREP,
TMX3, AC010976.1, MSANTD2P1, WDCP, ENSG00000256237, H3C6, EHHADH, CNTNAP3C, COX7C, HDHD5-AS1, HDHD2, SNX6, JAG2, ARMC10, RPLP1, BCL9, MSANTD3, COL15A1, NUP88, LEO1, RPL41, CHUK, NAALADL2, ENSG00000262660, NDUFAB1,
ECH1, TET1, USP27X-DT, SDF2, ENO1-AS1, ERC2, MAP3K12, MPHOSPH9, ENSG00000273106, PSME1, PPRC1, AC022098.4, ENSG00000214288, CASP9, STC1, ENSG00000249427, LDLR, IFT46, GNG7, ACSL3, M6PR, TFPT, CBY1P1, DRC10, STARD13,
TPRG1L, H4C3, ENSG00000226040, GBP4, DNAJC16, COQ2, AC091729.2, C18orf32, ENSG00000277444, POLR1B, HFM1, PDGFRB, LIN7C, DNAAF4, HCG20, AC008875.1, HSDL2, PCYOX1L, HHAT, B3GNT4, MIR3178, SSC4D, ZNG1B, GPN1, SREK1IP1,
ENSG00000235032, AP3S2, ISL2, AC068599.1, ENSG00000279487, ENSG00000244879, DACT1, MCRS1, LINC01456, CELF4, ENSG00000272367, MYO10, KICS2, TMEM132E, ITPKB-IT1, HERC1, RUNX2, CASC2, HK1, ATP8B2, VARS2, SLC25A33, SST, FKTN, FASN,
MBNL1-AS1, DENND1A, IGSF11, EN2, SPRYD7, ACTR6, ANXA6, TRIO, HGSNAT, AC007991.3, TADA3, PHF21A, SKIC2, KDF1, ENSG00000271250, SARNP, KNSTRN, MORN5, CACNB3, PRR12, PRADC1, RNFT2, SOWAHC, ITPRID2, NUDT8,
CARM1, AHSA2P, TRDN, ENSG00000255073, DYNLT2, CRB1, LENG8, SMARCB1, ZNF432, SMIM13, CDC123, SNRPC, DCUN1D5, GAS1RR, CKAP4, IDH1, IRF4, AL357172.1, MATCAP1, FOXP4-AS1, APLP1, CD27-AS1, GDE1, ENSG00000264488, LGALS7B,
PRDM11, ENSG00000224128, NCK1, FABP5P3, DDHD2, ENSG00000273472, HEATR5A-DT, ENSG00000273512, PDCL, GRK4, EBAG9P1, ENSG00000231441, PALLD, ZNF749, SLC25A24, ARRB2, ENSG00000270872, ZNHIT6, AC090365.1, GPRIN1, MEF2C, FDPS, POLR1A, ENSG00000248925, CELSR1,
TMCC1, DISP3, POLR3D, AMY2B, AL020997.2, AC017100.1, CCNT2, EIF4E2, PARP1, PHB1, AP003119.3, TMEM116, ZBED11, ABLIM2, NDUFAF5, NUBPL, ZFYVE26, TTLL5, ELP5, MRPL15, ATP1B2, FAM169A, RPL36A, GGACT, SDAD1P1,
TBC1D22A, ZAP70, CASQ2, ACTR1B, MRPS15, CIAO2B, PDPN, IL4I1, RNA5SP71, PDCD6IP, TP53RK, BFSP2, FABP4, HPGDS, SMIM14-DT, ZBTB6, RUFY1, MKKS, SYT3, ENSG00000215464, NUTM1, AF106564.1, RPUSD2, SLC38A2-AS1, ENSG00000237868,
IKZF5, MED8, GRB10, C6orf89, PIWIL4-AS1, ENSG00000273184, MRPL46, RAB11B-AS1, ENSG00000279716, INTU, PCMTD1, AC111149.2, UBE4A, DENND5B-AS1, NARF, ZNF592, ACAA1, EIF3L, TTLL11, HUWE1, ENSG00000260905, TTC9, ENSG00000275630, ENSG00000228293, SLC12A1,
ENSG00000234535, RNA5SP204, MSRB1, PLEKHA1, RALY, ROMO1, SLC40A1, STPG2, TLE1-DT, DPP7, PXMP4, KCNN1, NRG4, FYTTD1, ENSG00000214347, ENSG00000261145, PARP6, SARS2, RNU1-2, TAX1BP1-AS1, KLHL24, TUT4, ENSG00000219159, ENSG00000234688, RNF215,
RPS28P5, AC128709.1, AMFR, USP17L18, GPT2, ATG9A, SNU13, TSPAN18, LLPH-DT, AC092143.2, GLA, NPY, CTTNBP2NL, GLOD4, APP, C6orf47, MTMR2, GPD1L, ENSG00000233264, UBL7-DT, DEF8, SLC7A2-IT1, MINDY1, MAP3K4, AL353622.2,
IFITM2, HIVEP1, CTTN, TMEM170B, PHLDA1-AS1, CSRNP3, CCDC22, SNORD46, DNAAF6, CZIB-DT, POLR3G, NAIF1, ATG10, LSM14B, ENSG00000258569, PPM1F, ENSG00000224311, LIN9, TAF2, SGMS1, PTCD3, KRTAP10-10, AC099811.5, IKZF2, KLHL9,
AC145285.3, ACIN1, AK9, RPA2, COX8A, RN7SKP92, AC102941.1, ZEB1-AS1, MIR4479, TMEM9B, NUMBL, ENSG00000263884, RNVU1-28, ENSG00000154874, STX4, WTAP, FAM124A, ENSG00000279835, PA2G4, PDE2A, CA5BP1, CDH2, INSL6, AGO2, ZNF318,
PPHLN1, FAAP20, CAMLG, RSL1D1, MBTPS2, GALR1, PIPOX, NOD1, ENSG00000259572, PMS2, PDK2, LTV1, SACM1L, TTC39C-AS1, ENSG00000215546, INO80, PPP1R9A-AS1, ENSG00000270504, ZBED8L, RABGAP1, NCOA6, ENSG00000231424, FBXO44, YY1, DPYD,
ABCC4, KCNH2, DUT-AS1, FKTN-AS1, DEPDC4, N4BP1, TSHZ1, ENSG00000224616, FBXL20, ENSG00000249494, IRF3, ENSG00000226419, SNX14, MRPL22, ENSG00000273537, FAM168B, GLT8D2, FBXW11, TRIM32, DDX25, ENSG00000267101, SNRPA, ZFAS1, GMEB1, LINC02105,
CACNA1H, DDX18, ANP32A, KLHDC9, ENSG00000239332, IGDCC3, GDF5, ENSG00000281501, ATP6V0E1, CHD9NB, RNF111, GPR107, THAP12P5, SEC61B, C11orf58, THAP7, MOCS2, SYT8, S100A13, CAT, RAB1A, LOC105372295, EBNA1BP2, GPER1, HMGB3P21,
MIB1, ZNF79, B4GALT2, ENSG00000261553, FRMPD4, ENSG00000223725, POPDC2, B2M, AFDN, NCKAP5L, BIRC2, SEC23A, ENSG00000183586, ENSG00000280560, TPGS1, BUD13-DT, TMEM196, SUFU, RUSC2, SPAG6, CEP120, SCEL, SPACA5, TRIP13, AGGF1P6,
LMNTD2, MIGA1, ENSG00000225264, CCSER1, TSSC4, ANO10, RHOBTB3, CHIC1, VHL, PLK1, GTF3C5, ATP2C1, AC005537.1, ENSG00000226818, WASHC2FP, SMIM19, ATP9A, RNU6-843P, DHX40, MGC16275, LPXN, SRRM5, MRTO4, AL139288.1, UBXN8,
WDR90, AC079070.1, SPATC1L, AGA, LINC01890, SNORD13, SRP72, NEDD8-MDP1, LINS1, TEAD2, ENSG00000258704, AS3MT, B3GALT9, PROCA1, RAB7A, RNF187, PPP1R13B, RBM12B, PIGV, POLR3E, ENSG00000275756, ENSG00000270419, UBE2B, FYCO1, CXCR6,
LOC124900450, HIGD1A, ENSG00000268643, ENSG00000256164, AL627171.1, ENSG00000260778, AC034154.1, BMP2K, FERMT1, LEPROTL1, DDIT3, CENPS, DISP2, AC025766.1, WDR82, CHRNA9, IMPDH2, AKT2, DHRS7, IDH2, RMDN1, AL449266.1, ARSD, CCDC82, USPL1,
ERAL1, LINC01053, LINC01256, SH3BP5L, ENSG00000257767, ENO1, TSNAXIP1, ENSG00000257883, MAPT, LOC100289568, TMEM198B, CERS5, ADNP, KLF3, ENSG00000272657, ZDHHC7, RNA5SP22, B3GLCT, SNORD104, PENK, SH2B1, ENSG00000225138, STK40, COG2, PURA,
MIR6080, TRIM68, MFAP4, RUNDC3B, SESN2, AEBP2, ATOSA, APOM, MDFIC, METTL26, LCE1C, KCNT2, ATP11C, AP000781.1, CNRIP1, E2F2, YJU2B, BCS1L, WASHC3, ELMO1, SETD2, SURF6, PPP6R2, AC092070.3, LINC00867,
USP53, KDR, PHACTR4, ENSG00000215483, CSKMT, GOT1-DT, INTS14, AC015849.2, AC005609.2, MAGI2-AS3, NEMF, ETFBKMT, SCPEP1, DYRK3, RAB28, ANTXR1, NETO1, MAP4, PCGF5, PCDHB15, LINC02003, ENSG00000256594, CCDC85C, CHTOP, VPS11,
JADE3, SFMBT2, ENSG00000250331, MAVS, ENSG00000258446, USP4, CCDC47, RUMY2, RAP2C, ADM5, ANAPC13, STK25, TBC1D22B, CCL4L2, C1QTNF1, ENSG00000272162, GMCL1, PYGO2, MUL1, H2BC7, ITGB2, NRG2, AC122719.2, CUTA, LURAP1,
ENSG00000235280, ENSG00000267416, PCYOX1, GALNT12, DACT3, KCNJ6, VILL, DPPA4, PDK3, LOC780529, CCNJL, SLC35F2, C5orf46, CHEK1, BEAN1, NAA25, GPR143, CCDC97, LKAAEAR1, SCAF1, CEP95, ENSG00000230026, ST7L, SERPINE1, C12orf56,
ENSG00000206145, THAP2, LAMA1, GABRA1, RALGAPA1P1, ARK2C, ENSG00000227008, ENSG00000265415, TCF24, SAP30BP, PFKP, PHF23, PIK3CD, NIBAN2, PRR16, PPIF, AC092673.1, BMAL2, FLOT2, KDSR, TNPO1, PPP1R16A, FPGS, GID4, RLN2,
COPG2, ERLEC1, DCAF5, GSTM3, IMMT, ANKRD19P, SCRN2, MIR4669, ENSG00000262001, CRY2, SPAAR, NIF3L1, UBE2C, RNA5SP225, H2AC12, RXYLT1, FER1L4, AC024451.4, VTI1B, YIPF3, MAP4K2, ELL2P2, DAZAP2, FAM219B, SUPT3H,
PDCD6, DNAJC1, ENSG00000272916, IGF2, RNASEH1, ZNF566, OSTM1, OSBPL7, EPHA4, ZNF702P, NUDT16, SOX6, ARID4A, HRH1, EFCAB7, IGFBP5, AC243585.2, CPD, CLCN7, CABLES2, ZNF503-AS2, RSF1, PTGDS, KAT7, ENSG00000260887,
TTC12, DPCD, PIH1D1, ANAPC7, USP30, IK, TTBK1, ENSG00000257622, DOK5, COPG1, ATP1A4, EPM2A-DT, HSPH1, DPF1, VPS26C, UEVLD, DESI1, CORO6, ENSG00000105793, LINC02282, GABRA3, RNU6-103P, DISC1, GLIS2-AS1, PYROXD1,
AL645941.1, PMCHL2, ASAH2B, ACBD4, ZNF687, PDXK, SUMO1, FZD3, ACAT2, SIX4, SLC22A23, NABP1, KCNN3, ECE1, ZSWIM4, ASH2L, ENSG00000278589, BLM, ENSG00000245156, PRELID3B, COQ4, ABCA4, NKILA, FLJ38576, PEG10,
ENSG00000279539, ISCU, VAMP1, FGF18, EXOC2, RRP12, LOC730098, LOC124900275, MARK1, TMPRSS12, METTL15, ENSG00000235121, KHSRP, CFAP65, KRT18P21, TPI1P2, FLYWCH2, SYT11, ENSG00000259867, ENSG00000259943, ENSG00000254779, TMEM17, CDK5RAP3, LDHB, FLJ33534,
HECTD4, CFAP73, H2BC1, TRIM25, NUDC, RFC2, ENSG00000273596, GATA3-AS1, LOC102724023, RPAP3, ANAPC15, LRIG2-DT, DCP1A, C6orf132, AC078929.1, GUSB, CCDC57, LMF1, PIGP, Z99572.1, CYP26A1, ABHD15, DEF6, EIF2AK3, DNAJC4,
ENSG00000233225, SRPK2, AC104996.1, UBA5, AC135178.4, ANKHD1, GPHRA, RHCE, CASP8, ENSG00000229858, RFC1, SLC7A6, ENSG00000258186, ENSG00000279886, MON1B, POLM, ZBED4, FBXO7, FUT8, CACNB4, NXT1, SLC39A1, ADAP2, SPTSSB, USF1,
COL25A1, THBS3, NSMCE1-DT, LRRC37A17P, PBX2, LOC392787, ENSG00000215452, SNTN, LILRB1, MEIS1, ENSG00000270982, ENSG00000241990, SRRM1, HEATR1, AKNAD1, ENSG00000234680, ABCA13, ENSG00000235354, MIR3150A, CFL1, SNAPC4, RPL36P6, SHPRH, LINC02723, MYOCOS,
LRIG3, ALKBH7, PXK, ARTN, ENSG00000279172, ABHD14A, SSRP1, YIF1A, INTS8, KNL1, BLOC1S6, FCHSD2, CCT6B, PLEKHB2, MBD2, AGGF1P9, EIF4E, BLVRB, VPS41, ENSG00000229291, AC011495.3, LIPA, CTPS1, AC090844.2, ANKRD45,
DPH3, ZMYM6, PAQR9-AS1, USP2, PFKL, RIMOC1, CPSF3, R3HDM2, AL591222.1, CASP3, LMX1B, TRAM2, SYNGR3, DNAH9, ENSG00000203441, RPS23, COASY, UNC5A, C8orf76, FTX, VAMP2, CXCR4, KMT5A, CDC37L1-DT, CEP126,
FBL, NIT2, DONSON, AC004825.2, ENSG00000229388, ABI2, ACYP2, UBE3C, DUSP7, BAG4, ERICH6, ENSG00000223006, ZNG1E, ZNF93, AC135050.3, LINC03235, CNIH2, GANAB, CYP51A1-AS1, AL359711.2, BCAR3, ZNF689, OGT, ABCD4, CCDC88C,
MINAR1, DRAXIN, AL596202.1, ENSG00000251396, SP1, CYB5R1, ZNF692, ENSG00000254150, POC5, CSTF2, MIR4769, ELOC, SECISBP2, PRDM10, RUSC1-AS1, AAMP, IL11RA, ENSG00000272146, ADK, ZFY, GRK5-AS1, KLHL42, STAT2, COPS2, CLVS2,
DNAH7, LMNTD1, PPIL1, PGAP1, AP002840.2, AP001178.1, RBKS, DUS4L, AKIRIN1, SBNO1-AS1, LOC124904544, SGPL1, ENSG00000253133, STUM, B4GAT1-DT, MEGF11, ETS2, ENSG00000267002, TERT, LOC124905166, ULK4, LINC02259, LACTB, ENSG00000249372, ZNF706,
ERGIC3, AL136172.1, ZC3H3, VPS13B, AP003174.1, CABIN1, ENSG00000241622, AC083841.3, LINC01409, LOC730338, FIRRM, MIR548P, AC080188.1, RPL6P25, PMVK, HSPD1, CRIPT, HIST2H2AA3, IFRD1, ENSG00000258732, SNX5, ANKH, ENSG00000243479, ZNF324, SNORA50C,
SLC38A4-AS1, LIG4, AP001412.1, CDK6, GLB1, KBTBD13, RRAGC-DT, UCHL1-DT, MIR3621, HMGB1, BKGD, P3H2, ZBTB7B, GNPDA1, TESMIN, ENSG00000267299, GPATCH8, WASHC2A, HBZ, WRAP73, CDK2AP2, LZIC, COL9A1, ENSG00000230323, ENSG00000213997,
AL137230.1, VRTN, MINCR, SRSF7, GRAMD1A, NUP93-DT, SF3B6, SRP14, AC131210.1, TCEANC2, FSCN1, MTO1, POLDIP3, PSMA3, ENSG00000279613, PHPT1, ENSG00000232200, ENSG00000217585, BCAN-AS2, ENSG00000186493, FXN, STAT6, LINC01354, BCAT2, C2,
AGPAT5, NHLRC3, STAT5B, ENSG00000233098, ELOB, MIR4470, MKS1, PIGZ, RBBP6, LOC100418888, PI4KA, ENSG00000239828, RNA5SP171, ENSG00000278922, MAP3K6, USP38, VPS45, EFNA4, MCMBP, PELP1-DT, ADAMTS3, SRC, YPEL1, VPS53, LINC01547,
ZNF555, UQCC6, LRRFIP1, EPG5, KLC4, PLAA, ENSG00000279212, KIAA1958, LOC105371062, TSPAN19, AC005288.1, VEGFB, CFAP298, NRXN2, RESF1, ARL15, ENSG00000234782, PARVA, SEMA3D, SNORD50B, ZNF426-DT, HYCC1, MAP7D1, ZSWIM7, ZKSCAN8,
RNF157-AS1, UBXN1, RNA5SP175, ENSG00000278915, TBL2, CHPT1, GDNF, DEPDC5, ENSG00000260018, PAXIP1, CHIA, HSPA8, SACK1F, PDE4D, ENSG00000250651, MRC1, COQ9, METTL16, ZNF84-DT, DERL3, TSLIG1, GATA3, ENSG00000257060, LRRC59, MIR3180-4,
ZNF641, ZKSCAN7, RGS17, AL080276.2, EXOC3, GTPBP3, LINC02245, AL023803.3, LOC101928053, B3GALT5, P4HB, SBF1, STRA6, GNPDA2, FHL1, ENSG00000273860, AL121944.1, AC118754.2, BORCS8, SAMD12, MAPK6, CPLX1, UFSP1, LOC105374971, ENSG00000230614,
PPIG, SNORD92, TXNDC11, TMEM128, TOLLIP, TRIM36, MAP2, JMJD4, ENSG00000272772, ZNF225, COQ10B, BDH1, ENSG00000255507, CC2D1A, RNU6-406P, AP3M2, PSAT1, CLDND1-AS1, SNX3, TMPOP2, BTBD3, MTND5P17, BAZ2B-AS1, ZNF507, LOC101927993,
TERF1P7, ISY1, UTP20, ATP6V0A1, PPP3CB-AS1, ECT2, TRIM22, SPATA1, NDUFB7, AC093152.1, BBS4, NOL6, KPTN, ENSG00000250828, IARS1, NOL9, JSRP1, SIPA1, FBXW9, PLTP, ENSG00000237786, NTPCR, ST8SIA1, CMTR1, C2CD2,
FO704657.1, CCDC126, CEP162, EPM2A, LSM3, CLTA, MIR130AHG, IRX1, CDC25C, PHF5A, AANAT, CDK4, ZNF852, AC055717.2, ENSG00000267322, STAG2, SPAG7, PSMA7, ENSG00000228799, ZNF350, TAMM41, GPR149, MIR188, DGKQ, ARHGAP4,
TSHR, AC231533.1, RWDD3, HIGD2A, ENSG00000276302, APBA3, EIF2B1, SELENON, ABL1, LRRC8A, UBL5, HHIP, KRTAP10-2, KRI1, DUSP11, ENSG00000257252, OR2BH1P, SPARC, CDH20, LOC124905258, TIGAR, TP53TG5, ADRM1, NRARP, PPP1R3F,
ANKIB1, RPS21-DT, CTIF, DHX16, NDFIP2, CDK20, MFSD8, GLRX2, SLC66A3, RAP2A, PDE6G, ENSG00000279865, PPP2R3C, CDC20-DT, GOLGA2P10, LOC100421028, ENSG00000197912, CORO1C, FMR1-AS1, AC034102.3, ERMP1, GALC, ENSG00000245904, DSC2, NR1H3,
DCUN1D1, INTS7, ENSG00000228265, NFRKB, GTPBP4, ANXA2, ENSG00000226520, MYH14, AL353803.2, ARF3, MANEAL, CEP250, ENSG00000227491, ENSG00000229220, CUL1, SCUBE1-AS2, B4GALNT3, MTX2, U47924.2, CLK1, CHST15, H2AC16, CDC42, DAAM1, MIR200A,
RHOJ, ENSG00000253695, MED22, MIR203B, CNOT4, ZCWPW2, LINC03143, VPS13B-DT, MIR124-3, CBX1, ABCD1P2, C20orf96, TUBD1, ARL4C, AC103996.3, IL17REL, USF2, RNA5SP150, SEC24A, LOC100506911, HDGF, CDK2, TRIM13, HMGCR, RPL12,
ERCC1, ARID5B, ENSG00000269533, ENSG00000238108, PTGES2-DT, PCBD2, UPP1, IPO4, SLC25A26, B4GALT6, VPS9D1-AS1, PHF8, MIR133A1HG, NRP2, KCNT1, VTA1, GPN3, ENSG00000271991, MIR3651, TTYH2, SLC39A7, ZNF227, PDGFC, CWC22, AC087627.1,
DSTYK, ENSG00000226355, CRMP1, CLIP3, PRKD2, RNF169, AL445430.2, RNU6-8, TMEM253, POLR2G, GGCX, ENSG00000267173, ST13, LIFR, TRGJP1, SNRNP48, LDLRAD4, RNASEH2C, ZC3H6, OGDHL, PLXDC2, PPA1, ZNF593, ANKRD55-AS1, AL353801.1,
ENSG00000203497, ENSG00000244538, USP39, ARFGAP1, NIPSNAP2, MROH1, PEDS1-UBE2V1, ENSG00000111780, LRCH1, ZNF594-DT, PDE8B, FAM86JP, RNA5SP359, PRDM2, ENSG00000259054, ATP5F1B, GTPBP1, FN3K, AKIP1, AL138690.1, DMXL2, ADGRA2, VPS8, BEND3, CFAP97,
DDX49, SLC31A1, KIFC3, ENSG00000279673, ZNF250, MIR5682, PRH1-PRR4, SAP30L-AS1, HMOX2, CFL1P1, MRPL13, ADAMTS1, CASP8AP2, SMARCAD1, BLTP1, CDK18, ENSG00000214546, CALCOCO2, LUZP2, PIP5KL1, RGS22, SLC30A9, SNORD54, AC005597.1, AL592295.4,
HNRNPA2B1, TIMP2, FAM204A, LOC339298, ENSG00000259316, YEATS2, ATP6V1E2, ZNF571, TET3, AC027449.1, AL138831.1, CCDC92, ONECUT1, SLC20A1, MIR6790, KCNMA1, CCT6P2, AC090617.1, DMTF1, TEAD3, STARD6, IL6ST-DT, PPP2R3B, IBTK, OBSCN-AS1,
VPS16, PPM1J, CCDC157, AC011474.3, SCYL1, ARB2A, TOE1, BRPF1, SLC38A9, CCPG1, TTLL4, CTNNBIP1, NUP62, ENSG00000258677, GEMIN5, RIOK2, ATP5MF, NAMPT, AFG2A, AC137590.2, RIMKLB, RER1, SNORD55, CLN8, RPL23AP8,
ENSG00000238279, RAB11B, MYCBP, ENSG00000239265, SPEG, ENSG00000233211, ATXN7, HELB, UPF2, FMNL3, SLC35D4, LINC02453, ASB7, SASH1, ENSG00000230866, XRCC3, SHD, SCAMP1, ENSG00000224078, TMEM238, SIMC1, AC026691.1, SPTSSA, LOC101929566, ZNF558,
PAK1, COX7A2, ENSG00000270856, PXYLP1, TXLNA, PSMD3, PRPF18, MOXD1, AP3S1, MAP2K4, ENSG00000265888, PTMA, ENSG00000223890, SYN3, LINC02210, DLX2, LINC02166, SLC28A2-AS1, GHRHR, ENSG00000269473, MRPL35, PPP1R35, ARHGEF3, ANKRD16, SEMA6D,
AC009961.1, ERMARD, NCAPH2, SLC30A7, ACSF2, ZNF607, NFATC1, ENSG00000267475, ENSG00000236269, ETF1, ATP2B1, ATF7-NPFF, PIGO, RSPH14, ENSG00000226819, PSG9, RBL1, CDC20, PCBD1, MRPS34, TUFMP1, PPP2R2B, RECQL, RPS6KA2, TMEM277P,
RIN2, LINC02609, EPHA10, RNA5SP155, POLR1C, HELLS, MYOZ3, ZBED6, USP13, CFAP298-TCP10L, GBP5, DNAJC18, UBE2Q2P11, ENSG00000225384, BLOC1S5-TXNDC5, EIF4G3, IER3IP1, LOXL1-AS1, LDB3, ENSG00000254678, ZNF626, RPUSD4, LIN28A, MAP3K8, BANF1,
ABHD17C, NABP2, RPL37P19, AL157813.1, PRMT9, RNU6ATAC, LINC03009, AF186192.3, MRPS33, SPATA13, TENT4A, ZNF407-AS1, CRTC3, ENSG00000260742, MARCOL, ITPKC, SLAIN2, AC010198.1, ZNF708, RAB11FIP1, BUD13, ENSG00000226779, ENSG00000106540, PDHX, SUDS3,
DNM1L, EEF2K, ENSG00000254352, SLC27A4, ENSG00000254699, NGRN, PKIA, RNU6-433P, LOC105370906, ENSG00000237000, ENSG00000245694, CLCA1, SEMA4F, KPNA1, PIEZO1, ENSG00000225046, RNU6-890P, GFM2, KIAA2013P1, CNTFR, MRPL43, ENSG00000184523, ATP1B3, PLEKHJ1, SLC16A1,
AC099343.2, SLC4A11, ENSG00000282870, LIPT1, CIRSR, ZNF823, B3GNT7, SMARCC1, C21orf91, DLX3, GABPA, AL139420.2, ZBTB11, MIR5787, ARL14EPL, RNF115, SLC35H1, FKBP9, IFT74, ZBED1, PPM1G, PAQR4, GRHL1, ULK1, HIPK1-AS1,
ENSG00000230418, ENSG00000220370, ZFP91, CYBRD1, SULF1, SLC39A8, MCIDAS, GALT, SLC9A1, KRT18P55, AGL, RNA5SP146, GOSR1, CLN5, DNAH11, ZNF70, MIR6738, AL133320.2, TENT2, MRPL17, GRIA1, HIPK2, ENSG00000244668, SETD4, PRSS23,
KIFBP, COMMD1, COX14, AIG1, PROSER3, FAM149B1, PCNP, SSB, CCDC137, IGSF10, HDGFL3, ENSG00000229559, MAPK9-DT, NDST1, SOCS5, LMTK3, RNF2, RANBP3-DT, TMEM91, CNTROB, EGLN1, ENSG00000213204, NCALD, TKFC, SERPINA6,
FAM168A, LRP6, PHLDB3, FAM81A, CPT2, RPS6, ZEB2-AS1, AC092468.1, ENSG00000254328, SS18L2, TP53I13, ENSG00000226670, DPH5, TAF1A, SRRD, SCYL3, ITSN1, ENSG00000205312, ORAI3, MST1, BAZ1B, RNA5-8SP2, TEN1-CDK3, SMC3, UPP2,
EVL, GRIP2, METTL21AP1, CCDC125, NRDC, VPS72, CCNA2, RTN4RL1-AS1, AGK-DT, POFUT3, HNRNPF, PHF20, SHROOM3, THY1, MPHOSPH6, FOXB1, CDC26, ANKAR, SAP130, AC024575.1, PPP1R2, MBNL3, RABAC1, HMG20B, BTBD1,
SELL, F11-AS1, TARDBP, IMMTP1, RBFOX1, CEP55, PGAP3, YIPF2, ENSG00000267340, WSCD1, MYO1B, LPIN2, ENSG00000237379, B3GALNT2, C4orf46, ENSG00000251485, NCSTN, DDX59-AS1, ABHD14A-ACY1, PMS2P3, FRAT2, IL23A, TAF1C, ZNF575, SPOUT1,
AC016027.1, ENSG00000229046, ENSG00000111671, ADCY2, MIR548Y, IRX3, YWHAE, INSIG1-DT, ACTMAP, AP000350.5, AC129507.3, SMCHD1, NDNF, GABPB1, H2BC12, ENSG00000225407, CCDC110, EOLA1-DT, ZBED5-AS1, BBOF1, SIGLEC7, PEBP1, TMEM63B, AC092802.2, LAS1L,
GDAP2, RTL6, ARIH1, SLC35E3, XPC, NFIB, NATD1, PIP4K2A, TRMT2A, CKAP2, ENSG00000283635, PNPLA3, ENSG00000238164, RNU6-2, ENSG00000277142, ZKSCAN3, ATXN10, LINC02572, ANXA7, MFSD11, RBM28, RNA5SP342, BACC1, CPEB2, NOB1,
MAPK11, NUDT2, ZGRF1, LRP2, ENSG00000279269, PMPCB, TRIM2, LHPP, PARP8, ENSG00000229738, PKD1, ENSG00000253374, ENSG00000251467, LOC100507562, RGP1, ZNF780A, ADD1, H2AX, AC092994.1, LOC107986277, UGGT2, LINC01492, BTF3, BPIFB1, ZNF678,
VPS37C, HNRNPR, ARRDC1, RHBDD2, FAM174A-DT, AKR7A2, MTSS1, ENSG00000267799, ENSG00000253383, ZNF850-DT, AC005606.2, AC005013.1, KDM5D, DNAJC30, CETN2, NPAS3, MANEA-DT, CHIC2, COX6B1, ZNF136, TOMM7, GTPBP2, ZNF8-ERVK3-1, CEL, KAT2A,
VWDE, TRAM1, ENSG00000269403, PLEKHA8P1, RAD23B, CLU, ENSG00000254518, SNRPA1-DT, CREM, ZNF585B, AC139149.1, LOC124901405, C9orf85, AC005912.2, WBP1, TRIP10, SPRY4, NFIC, GYG2, KRCC1, ZNF691, PCNT, MAP2K6, ATOX1, GPI,
LACTB2-AS1, SRRM2, BMI1, PFN2, PCBP1-AS1, RNA5SP251, PIGBOS1, SLC29A4, ADORA1, TMEM50B, PSG10P, SYNRG, PTCH1, TSEN54, TMEM187, SLC29A2, TTC8, MMP11, HLA-B, EDRF1-DT, LRP10, SNX27, MRPL16, ZNF320, AC005332.4,
ZNF74, PIK3CB, PCLAF, PACSIN2, LOC100131496, PRMT7, COL4A1, AL354919.2, AC108488.1, SOBP, ATPAF2, RPP30, SRGAP2C, SYNCRIPP1, ASB16-AS1, ENSG00000225813, MBL1P, AJUBA, ZNF594, ALDH3B1, TUBA1C, RNU6-481P, ZNF143-AS1, AP005432.1, GLIPR2,
AC243571.2, NARS2, PRO1804, APOL3, WASHC4, HOXA10-AS, AL365434.1, LMF1-AS1, ALKAL1, MSL1, MAPKAPK5-AS1, ENSG00000280683, ENSG00000249289, NAT10, ATP5PF, MASP1, PFDN6, PRICKLE1, AIP, ENSG00000231188, NADK, LRRC46, FBXL6, ATP5F1D, NBR2,
GSN, LRAT, MOCS1, ENSG00000260352, INPP5F, CPSF7, ETNK1-DT, ZNF892, SPRED1, DCXR, STAU2, LRRC14, ENSG00000258924, MTARC2, CLPP, PLEC, SHMT1, LOC105370455, DENND3, ENSG00000280138, BROX, FBXO22, NDC80, ENSG00000275674, CIDEB,
TOMM40, ENSG00000213904, DNAH14, ANKRD24, SLC35A4, RYR3, MMP25, PPP3CA, NUP50, ATP6V1D, SIRT1, RAET1E, USP19, SH2D4A, YBEY, TBCCD1, DHRS4-AS1, CRTAP, ENSG00000231712, NXN, E2F4, ENSG00000238287, LOC100507053, TMEM144, ENSG00000272170,
CSNK1G3, TSNAX-DISC1, TRAF1, ENSG00000246889, ENSG00000255517, ACSL6-AS1, ZNF382, FTSJ3, SPOP, FAR2, RAB27A, ENSG00000230061, TMEM219, ENSG00000245768, PLPP1, GRIN3B, AC010731.2, HMBS, ZNF608, ITGA4, ZNF407, ENSG00000188365, GTF3C1, RGS19, FERRY3,
SNX25, LOC124903931, UTP15, ENSG00000261313, SCAPER, NPHP1, ENSG00000283485, ARL2-SNX15, NAV3, NEO1, LZTS2, PIK3CA-DT, AC073046.1, CLCN6, BRD8, IQCE, PPIL6, CCDC71L, PRKAR1B, AC008443.3, LINC02643, ZNF543, DTX4, LOC105374042, TUSC2,
LPP-AS2, IBA57-DT, SNORD114-31, TOR1AIP1, AL360270.3, CLDN8, ENSG00000231827, OSBPL10, FKBP2, ZNF821, AL591845.1, MAST4, HOXA11, CEACAM16-AS1, KREMEN1, TMEM14B-DT, MSI2, RPL22, XNDC1N, AL450003.1, PIF1, COX17, ENSG00000261215, CD101-AS1, LINC00665,
NEK7, PDLIM3, PCDHGB1, ZWILCH, MAPT-IT1, EAF1, TMA16, SNX9, SHLD2, PC, DRG1, NECTIN2, COQ6, CDC27, LOC107985532, LOC107986281, SKIC8, ZNF410, MGAT1, ENSG00000215790, SAMTOR, CLSTN1, MRM2, GNE, ARL6IP4,
OR7E14P, ANKRD20A11P, RBM38, TOP3A, RTN4RL2, AP003071.1, TEX41, MT-ND3, RAP2C-AS1, DUSP19, GLRB, COX10-DT, C11orf98

Factor: CHD8 (chromodomain helicase DNA binding protein 8)
